Organism: Homo sapiens
Source: miEAA, miRTarBase mature

microRNAs (33):
hsa-miR-103b, hsa-miR-122-5p, hsa-miR-143-5p, hsa-miR-17-3p, hsa-miR-192-5p, hsa-miR-215-3p, hsa-miR-215-5p, hsa-miR-3065-3p, hsa-miR-3135b, hsa-miR-32-3p, hsa-miR-323a-3p, hsa-miR-3652, hsa-miR-3660, hsa-miR-373-3p, hsa-miR-378a-5p, hsa-miR-383-3p, hsa-miR-4430, hsa-miR-4474-5p, hsa-miR-4526, hsa-miR-4704-3p, hsa-miR-500b-3p, hsa-miR-504-3p, hsa-miR-564, hsa-miR-5687, hsa-miR-569,
hsa-miR-5693, hsa-miR-5698, hsa-miR-6499-3p, hsa-miR-6773-3p, hsa-miR-6854-5p, hsa-miR-6879-3p, hsa-miR-7705, hsa-miR-891a-3p

microRNA set: GPSM2
